Organism: Mus musculus
Source: Alliance of Genome Resources disease annotations
Evidence codes: IEA electronic annotation; TAS traceable author statement

Associated genes (1):
- Dnm1 (dynamin 1): implicated, TAS (Dnm1<tm1Frk>) PMID:39127888 | implicated via orthology, IEA based on DNM1 (Hsa)

Disease: developmental and epileptic encephalopathy 31A
A developmental and epileptic encephalopathy characterized by onset in the first months or years of life of refractory seizures and global developmental delay from early infancy that has material basis in heterozygous mutation in the DNM1 gene on chromosome 9q34.
Identifier: DOID:0080437
Synonyms: DEE31; DEE31A; developmental and epileptic encephalopathy 31; developmental and epileptic encephalopathy 31A, autosomal dominant; early infantile epileptic encephalopathy 31; EIEE31
Parent terms: is a early infantile epileptic encephalopathy; is a autosomal dominant disease; is a developmental and epileptic encephalopathy
